BNAR syndrome
Homo sapiens, Orphanet rare diseases and associated genes

BNAR syndrome is a very rare multiple congenital anomaly syndrome characterized by a bifid nose (with bulbous nasal tip but not associated with hypertelorism) with or without the presence of anal defects (i.e. anteriorly placed anus, rectal stenosis or atresia) and renal dysplasia (unilateral or bilateral renal agenesis) and without intellectual disability. BNAR syndrome is phenotypically related to Fraser syndrome and oculotrichoanal syndrome.

Identifier: ORPHA:217266
Parent terms: is a Syndromic anorectal malformation; is a Nose and cavum anomaly; is a Multiple congenital anomalies/dysmorphic syndrome without intellectual disability; is a Syndromic renal or urinary tract malformation; is a Genetic multiple congenital anomalies/dysmorphic syndrome without intellectual disability; is a Genetic nose and cavum anomaly

Associated genes (1):
- FREM1 (FRAS1 related extracellular matrix 1): disease-causing germline mutation(s) (loss of function), PMID:19732862 PMID:23401257
